Organism: Mus musculus
Source: MSigDB 2026.2.Mm, Mammalian Phenotype Ontology

Members (6):
- Abcg1 (ATP binding cassette subfamily G member 1)
- Adgrf5 (adhesion G protein-coupled receptor F5)
- Neu4 (sialidase 4)
- Npc1 (NPC intracellular cholesterol transporter 1)
- Npc2 (NPC intracellular cholesterol transporter 2)
- Tmem241

Gene list: MP_INCREASED_LUNG_CHOLESTEROL_LEVEL
greater than normal amount in the lung of the principal sterol of vertebrates and the precursor of many steroids, including bile acids and steroid hormones; it is a component of the plasma membrane lipid bilayer and of plasma lipoproteins and can be found in all animal tissues
Exact source: MP:0031632
